Organism: Homo sapiens
Source: Harmonizome dataset CCLE Cell Line Gene CNV Profiles
Set type: cell line
Association: gene-cell line associations by copy number variation of gene across cell lines
Measurement: copy number variation by microarray

High copy number (845):
HMGA2, BRI3BP, LUM, RAB28, GPR183, MIR623, MIR4306, PFKM, LTA4H, UBAC2-AS1, HAL, TMEM119, TMEM117, ASB8, KRT79, KRT78, USP15, UBAC2, DOCK9, RPSAP52, PCCA, CLYBL, CCDC184, ZIC5, HSP90AB2P,
RIMBP2, LOC100506844, WASHC4, CUX2, KRT3, KRT1, KRT4, SELPLG, RBM19, KERA, CRY1, ATXN2, SWINGN, CORO1C, IPO5, SLIT2-IT1, UBE3B, SLC15A1, EPYC, OR10AD1, GPR18, APPL2, KRT77, ZNF605, PTPN11,
ANKS1B, ZIC2, CDK17, CCER1, FKSG29, ATP23, SLIT2, KRT76, KCTD10, SPRY2, ATP11AUN, GPC5-AS1, MIR218-1, SENP1, COL2A1, ABTB3, USP17L3, USP17L8, CARS2, ING1, AFG2A, LINC00552, GRK1, TMEM255B, GAS6-AS1,
ATP4B, ARHGEF7, TAFA2, SLC9D1, MYO16, BIVM-ERCC5, ERCC5, METTL21EP, BIVM, LRTM3, TEX30, SLC10A2, POGLUT2, IRS2, MYO16-AS1, MIR548AS, SART1, TSGA10IP, FAM66E, UGGT2, SPACA7, ZNF705B, LCORL, DDIT3, MARS1,
DCTN2, MBD6, INHBC, GLI1, INHBE, ARHGAP9, TPH1, SAAL1, PRECSIT, ANKRD10, TFDP1, NAXD, COL4A2-AS1, RAB20, COL4A2, TEX29, LIG4, MCPH1, SLC35E3, CPM, TUBGCP3, HS6ST3, ARHGEF25, B4GALNT1, SLC26A10P,
KIF5A, DTX3, PIP4K2C, LDB2, BAHCC1, CNTN1, CFC1, CYP4F30P, CTDSP2, MIR26A2, STK24, MDM2, NDFIP2, TM9SF2, GPC5, GPC6, CYP27B1, METTL1, EEF1AKMT3, TSFM, AVIL, MTUS1, NALF1, OS9, TSPAN31,
AGAP2-AS1, AGAP2, SLC7A2, FAM167A-AS1, FAM167A, PDGFRL, MARCHF9, CDK4, GPC6-AS2, ARL4D, MIR2117, RASSF10, LINC00958, FARP1, VIPR2, SLC22A12, SLC22A11, RASGRP2, DHX8, NRXN2, PYGM, SF1, MEN1, MAP4K2, TEAD1,
LINC00910, CDC42BPG, MIR194-2, MIR192, LINC01289, PARGP1, PARG, EHD1, PPP2R5B, GPHA2, TBC1D4, MIR124-2, MIR124-2HG, ARL2, SAC3D1, ARL2-SNX15, SNX15, NAALADL1, ATG2A, BATF2, MAJIN, ZNHIT2, MRPL49, CDCA5, CATSPERH,
ZFPL1, TM7SF2, FAU, VPS51, SYVN1, KCNC1, MYOD1, SERGEF, KCNQ1DN, KCNQ1OT1, CAPN1, SPDYC, KCNQ1, TSSC4, CD81, TRPM5, OR56B1, OR52N4, TRIM34, ABCC8, KCNJ11, OR52D1, NCR3LG1, TRIM5, CDKN1C,
TRIM22, USH1C, UBQLN3, OR52H1, UBQLNL, SLC22A20P, OR52B6, OR52I1, OR52I2, TRIM68, OR52E2, OR52A5, OR52A1, OR51G2, OR51G1, OR51T1, OR52K1, OR52K2, OR52R1, OR51F2, OR51F1, OR51S1, OR51A7, C11orf21, ASCL2,
TSPAN32, OR7E14P, CARS1, PHLDA2, SNORA54, NAP1L4, MRGPRG, MRGPRE, MRGPRG-AS1, SLC67A1, SLC67A1-AS, OR51B2, OR51B6, OR51M1, OR51B4, FAM138A, OR51Q1, OSBPL5, HBE1, HBD, HBBP1, PIK3C2A, OR51V1, HBB, RPS13,
NUCB2, OR51I1, OR51L1, MMP26, OR52J3, OR2T3, RELA, MIR4489, SIPA1, MIR4690, HNRNPKP3, PCNX3, C11orf58, OR52M1, TRIM21, OR7E12P, ZNF195, OR51I2, API5, LOC340357, SLC25A45, TIGD3, DPF2, INTS10, LPL,
HBG2, ATP6V1B2, ART5, MIR129-2, LZTS1, MIR3926-1, MIR3926-2, LONRF1, OR51E2, LZTS1-AS1, OR51D1, OR51E1, C11orf40, OR51B5, TTC17, PLEKHA7, LOC100128993, SAA3P, MRGPRX3, SAA1, DLC1, HPS5, CHRNA10, ART1, SAA2,
MRGPRX4, SAA4, SAA2-SAA4, LOC494141, CDC42EP2, HBG1, C8orf48, MIR670, SYT13, CALCB, POLA2, PTH, CHST1, FRMD8, LOC100507384, GTF2H1, C5orf24, NUP98, CAMLG, DDX46, COPB1, CATSPER3, MIR4461, TXNDC15, PCBD2,
PITX1, OR52B4, SMAD5-AS1, SLC25A48, LOC340074, IL9, MACROH2A1, LDHA, SLC18A1, SEC24A, MAP3K11, SNX32, OVOL1, CCDC85B, FIBP, FOSL1, EFEMP2, CTSW, MUS81, CFL1, CALCA, CYP2R1, TRPC2, INSC, PGAP2,
RHOG, P4HA2, CSF2, IL3, ACSL6, SH2D4A, PSMA1, RNASEH2C, KAT5, MIR1289-2, NEAT1, LOC389332, FSTL4, FAM89B, ZNRD2-DT, ZNRD2, LINC02716, TSSC2, MIR4686, MIR4687, CXCL14, NEUROG1, MINAR2, VTRNA2-1, TIFAB,
DCANP1, LINC02900, TGFBI, TMED7-TICAM2, TMED7, TICAM2, FEM1C, INS, MIR483, IGF2-AS, INS-IGF2, TH, IGF2, SEC14L1P1, ALKBH3-AS1, ALKBH3, LOC221122, TP53I11, PRDM11, KCNK7, EHBP1L1, UBXN1, SNORA57, UQCC3, C11ORF48,
CSKMT, TSPAN18, LECT2, CBLIF, AP5B1, DRAP1, C11orf68, OR4D11, OR4D9, MIR3936HG, OR4D10, MIR3936, PDLIM4, SLC22A4, FREY1, MAPK8IP1, FNIP1, CRY2, PDE3B, SOX6, RAPGEF6, PEX16, LARGE2, PHF21A, HSPA4,
MIR612, BMAL1, SLC35C1, BTBD10, SLC22A6, UBE2B, CDKL3, SMAD5, MIR3661, ALX4, ADAMTS19, MS4A8, MIR4633, ISOC1, MIR4460, RRAS2, IL4, SKP1, OR5A2, OR5AN1, SEPTIN8, CCNI2, IL13, C5orf15, VDAC1,
KIF3A, PPP2CA, C11orf96, RIOK2, ACCSL, LIX1, CD82, MIR874, FAR1, OR5A1, LRRN4CL, OR4D6, GANAB, INTS5, B3GAT3, ROM1, TUT1, EEF1G, EML3, MTA2, HSD17B4, MRPL16, TCN1, GNG3, OOSP2,
MS4A3, MS4A2, FBXL21P, OR10V2P, LNPEP, AFF4, GDF9, SHROOM1, LEAP2, SOWAHA, UQCRQ, MS4A10, MS4A15, SLC22A5, IL5, LYRM7, HINT1, SCGB1D1, SCGB2A1, CDC42SE2, TRPC7, DTWD2, ZCCHC10, TSSK1B, SPOCK1,
SLITRK1, SNHG1, SNORD22, SNORD25, SNORD27, SNORD26, SNORD29, SNORD28, CHRM1, SNORD30, SNORD31, SLC3A2, YTHDC2, SLC22A8, JADE2, STIM1, FAM170A, INCENP, RRM1, EDNRB, STX3, MYOT, NPY6RP, STX5, HSD17B12,
MS4A6E, MS4A7, MS4A14, HNRNPA0, LINC00301, MS4A5, MS4A12, MS4A13, OR10V1, CYB561A3, TKFC, TMEM138, SLC27A6, DDB1, KLHL3, MS4A1, TMEM216, CPSF7, TCF7, MIR3162, RAD50, SPON1, ACCS, EXT2, RGMB-AS1,
BSCL2, WWC2-AS2, CIBAR1P2, PGA3, CHSY3, SLC22A24, LOC100506082, TNFAIP8, MS4A6A, SEMA6A, XTBD1, CD5, SLC15A3, TMEM109, CD6, VPS37C, PRPF19, TMEM132A, SCGB1D4, ZP1, PTGDR2, CCDC86, IRF1, CARINH, SNCAIP-AS3,
SCGB1D2, TSLP, LTBP3, SAR1B, WNT8A, PRRC1, GFRA3, FAM53C, FAM13B, CDC25C, PKD2L2, ARL14EPL, NXF1, WDR74, REEP2, PHAX, MS4A4A, SPMIP10, CTXN3, PRR16, ATG12, CDO1, OSBP, PATL1, LOC100507205,
LOC100505841, ZNF474, PPIC, FTMT, PRDM6, RGMB, CST6, EIF1AD, CATSPER1, BANF1, SNCAIP, SNX24, PGA4, SRFBP1, DMXL1, EPB41L4A-AS2, REEP5, KCNN2, STARD4, LOC100289230, CHD1, LINC01023, LINC00333, SRP19, FER,
OR2T2, FAM174A, SCYL1, SLC25A46, MEGF10, KIF20A, CDC23, BRD8, LMNB1, C5orf63, MARCHF3, LVRN, TAF6L, TMEM223, TMEM179B, GRAMD2B, ALDH7A1, LOX, SDHAF2, CEP120, SYT7, LRRC10B, MIR4488, SAXO4, EPB41L4A-AS1,
SNORA13, SNX2, RPLP0P2, POLR2G, EGR1, NREP-AS1, LINC00992, VWCE, MALAT1, ST8SIA4, HLA-DQA1, AHNAK, HNRNPUL2, CSNK1G3, DCP2, SCGB1A1, LOC100133050, FBN2, CCDC112, PGGT1B, PCM1, NME5, TUSC3, TMEM232, SLC22A25,
WWC2, LOC100289673, MAN2A1, SF3B2, GAL3ST3, PGA5, HNRNPUL2-BSCL2, STARD4-AS1, EPB41L4A, NREP, SCGB2A2, ETF1, SLCO4C1, TTC9C, SLCO6A1, SNORD63, HSPA9, PJA2, SNORA74A, SNHG4, SLC12A2, APC, GIN1, PPIP5K2, DAGLA,
MSR1, MYRF-AS1, MYRF, FGL1, WDR36, SLC22A10, AP3S1, LRRTM2, CAMK4, SLC12A2-DT, TRMT9B, KLC2, RAB1B, MIR4660, RAB3IL1, NUDT12, MIR597, ERI1, ZNF608, SLC22A9, SPAG11A, CLDN23, MIR383, MIR1908, FADS2,
PRAG1, FBXL17, PAM, TMEM258, FEN1, MIR611, FADS1, FTH1, BEST1, SLC35G5, CD248, FAM90A10, FADS3, FAM90A7, CTNNA1, ECSCR, STING1, TMEM151A, YIF1A, CNIH2, PACS1, PAIP2, UBE2D2, MFHAS1, MACIR,
PLAAT4, LGALS12, MATR3, SIL1, PLAAT2, MTMR9, FGF20, TNKS, PLAAT5, DEFB4A, MTMR7, TDH, MICU3, VPS37A, RIN1, BRMS1, B3GNT1, SLC29A2, DEFB134, CD14, LOC286083, IK, TMCO6, WDR55, MIR3655,
NDUFA2, DND1, VTRNA1-2, HARS1, ZMAT2, HARS2, VTRNA1-3, VTRNA1-1, CXXC5, DNAJC18, MZB1, PROB1, SLC23A1, SPATA24, DEFB135, TRMT112, CCDC88B, PRDX5, RAB9BP1, DEFB136, PLAAT3, SPATA31C1, IGIP, ARGLU1-DT, LINC00443,
EFNB2, ARGLU1, ERICH1, MCC, ASRGL1, CNOT7, ZDHHC2, MIR1237, RPS6KA4, LIN7C, BDNF-AS, GPR137, ESRRA, KCNK4, CATSPERZ, MIR596, TDRP, SLC35A4, APBB3, LINC00343

Low copy number (774):
CXorf65, GULP1, IL2RG, FOXO4, KCTD17, TMPRSS6, CFHR1, FOLH1B, GNAL, PKNOX2, DAP3, MSTO2P, CFHR3, PPP2R3A, ABO, OR52E8, MED12, NLGN3, SLC38A4, KIF9-AS1, RBM33, KIAA1210, GRHL2, TPTE2P1, OR2T10,
OR2T11, MB21D2, PDE1C, LRBA, MTNAP1, RXFP3, C1QTNF3, AMACR, FAM86C1P, TPBGL, MIR326, SNORD15A, KLHL35, SNORD15B, RPS3, OR2AT4, C5orf22, FLJ42102, GOLPH3, MTMR12, MIR4279, DHCR7, KRTAP5-11, KRTAP5-10, KRTAP5-9,
KRTAP5-8, KRTAP5-7, NADSYN1, ZNF521, LOC100129216, LAMTOR1, FOLR3, MIR3165, FOLR1, INPPL1, PHOX2A, FOLR2, MIR139, MIR4696, LIPT2, MIR4692, ARAP1, STARD10, ATG16L2, TARS1, ARRB1, AGAP4, WASHC2C, LOC340113, SUB1,
GDPD5, SGCD, POLD3, KCNE3, SLCO2B1, DROSHA, KCTD21, SERPINH1, MOGAT2, KCTD14, OMP, CLNS1A, AAMDC, THAP12, INTS4, GDPD4, LOC283214, WNT11, RNF121, IL18BP, ZFR, LOC100133315, CLPB, PDE2A, RNF169,
UCP2, UCP3, DNAJB13, COA4, P4HA3, MRPL48, SPCS2, ZNF385D, NEU3, PURPL, NPR3, PGM2L1, PRDM9, DGAT2, MAP6, B3GNT6, NDUFC2-KCTD14, NDUFC2, ALG8, THRSP, AQP11, RSF1, SNORD115-4, TSKU, MYO7A,
RELT, FAM168A, P2RY6, PLEKHB1, CDH9, LRTOMT, ANAPC15, NUMA1, PPME1, CHRDL2, REREP3, GAB2, C2CD3, XRRA1, LOC340107, SNORD115-6, LSP1P3, SORCS1, CAPN5, EMSY, NFX1, SPINK4, BAG1, AQP7, CHMP5,
P2RY2, ARHGEF17, PAAF1, DNAJA1, SMU1, FCHSD2, C1QTNF3-AMACR, NARS2, USP35, SNORD115-7, SUGT1P1, ANKRD18B, RAB6A, GUCY2EP, LRRC32, SHISA3, UCHL1, PHOX2B, AQP3, DCAF4L1, SLC30A9, NSUN7, B4GALT1, PDS5A, LOC401127,
PRSS3, LIAS, UGDH, CREB3, CA9, TPM2, TLN1, MSMP, RGP1, NPR2, GBA2, SPAG8, FAM221B, HINT2, RMRP, CCDC107, ARHGEF39, SIT1, TESK1, CD72, MIR4667, TMEM8B, OR13J1, HRCT1, SPAAR,
CIMIP2B, OR2S2, ANXA2P2, PTENP1, OCIAD2, PAK1, DCAF12, LDHAL6A, MISFA, SPTY2D1, TSG101, UEVLD, TMEM86A, IGSF22, UVRAG, TMEM33, MIR4802, NOL6, ATP8B5P, BEND4, ACER3, CHRNA9, CDH6, CCDC90B, FAM181B,
SNORA70E, DDIAS, LOC344967, KRTAP5-1, KRTAP5-2, DUSP8, KRTAP5-4, KRTAP5-AS1, WDR19, RPL9, RFC1, KRTAP5-5, SPATA31F2P, UBAP1, DNAJB5, VCP, STOML2, ATOSB, PIGO, FANCG, SPATA31G1, PHF24, SPATA31F1, CNTFR-AS1, CCL21,
IL11RA, CCL27, CCL19, SLC10A4, SPMIP6, MYORG, NUDT2, APTX, LDHC, DNAH5, SNORD121A, PCF11, RAB30-DT, RAB30, MIR708, MIR5579, PRCP, ANKRD42, GUF1, YIPF7, RHOH, KLF3-AS1, KLHL5, KRTAP5-3, SMIM14,
UGDH-AS1, KLB, LINC01387, SLC45A2, PTTG2, RPP25L, SIGMAR1, FAM99B, KRTAP5-6, UNC13B, KIF24, ENHO, DNAI1, FAM219A, GALT, KLF3, MIR574, TLR6, TLR10, FAM114A1, SNORD115-8, MIR4801, CWH43, SLAIN2, PDZD2,
OCIAD1, ANKIB1, DEFB108B, MIR4300, CCIN, GNE, RECK, GNPDA2, NIPAL1, SBF2, TOLLIP-DT, MUC2, TOLLIP, PGM2, RELL1, COMMD8, MUC6, NFXL1, FAM99A, FRYL, TLR1, UBE2R2, ARFGEF1, RNF38, CLTA,
APBB2, CNGA1, N4BP2, MUC5B, DCTN3, ARID3C, GABRA4, MRGPRX2, CORIN, PIDD1, SNORA52, POLR2L, TSPAN4, SLC25A22, RPLP2, CEND1, LOC171391, CHID1, GATD1, EPS8L2, LMNTD2, HRAS, LRRC56, RASSF7, UBE2K,
RUSC2, GABRG1, LOC100126784, MIR4486, MIR4694, NAV2-AS5, MELK, AP2A2, ARAP2, BRSK2, ATP10D, ZDHHC13, ZAR1, CCDC89, PNPLA2, CD151, CRACR2B, RNH1, MIR210, MIR210HG, LOC143666, SCT, IRF7, CDHR5, CNTFR,
ATP8A1, PTDSS2, PTPN5, UBAP2, CDH10, PICALM, GABRA2, COX7B2, TMEM9B, NRIP3, SCUBE2, KRT8P41, MIR5691, C11orf16, TMEM80, WEE1, DRD4, ASCL3, SNORA3B, RPL27A, SNORA3A, TRIM66, AKIP1, TMEM126A, TMEM126B,
CREBZF, PHRF1, NWD2, ZNF143, LOC644656, ANO9, RHD, E2F8, CSRP3, EED, DEAF1, HIKESHI, CCDC81, GLIPR2, RIC3, DRD5, MIR3138, ZFPM2, NLRP10, OR10A6, OR10A4, OR10A2, OR2D2, OR2D3, RBMXL2,
ZNF214, CYB5R2, SMIM20, SNORA23, IPO7, NLRP14, NAV2-AS4, EIF3F, SYTL2, MIR548AL, PGCKA1, DENND5A, TXK, WDR1, ADAMTS12, STK33, RBM47, TBC1D1, OR5P3, OR10A3, OVCH2, APBB1, CAVIN3, SMPD1, CNGA4,
TALDO1, CCKBR, ARL4A, OR2AG1, OR6A2, OR10A5, TMEM156, PRSS23, MRPL17, GVINP1, GABRB1, SOD3, SLC34A2, MIR573, SNORD115-12, SNORD115-5, SNORD115-9, ANAPC4, SEPSECS, GRHPR, FLJ36777, GRPEL1, TADA2B, LOC100129931, CFAP184,
MRFAP1L1, BLOC1S4, S100P, LOC93622, MRFAP1, KIAA0232, MIR4454, ZNF518B, GRM5-AS1, FZD4, OR7E2P, RBPJ, CTSC, MIR4275, C1QTNF7, NAALAD2, CHORDC1, OR56A4, OR56A1, OR2AG2, JAKMIP1, TIMM10B, RRP8, TRIM3, ILK,
ARFIP2, OR52W1, FHIP1B, C11orf42, CPEB2, OR52B2, TUB, WFS1, MIR378D1, TAF10, DCHS1, TPP1, LINC01097, LINC01096, NKX3-2, MIR5091, SEL1L3, SNORD115-10, PI4K2B, ZCCHC4, SEPSECS-DT, GRXCR1, MAN2B2, LOC100506368, MIR4798,
LMO1, LOC100505912, CC2D2A, CD38, ZBED11, LAP3, MED28, CLRN2, FGFBP1, FGFBP2, TAPT1-AS1, TAPT1, LOC285484, CPEB2-DT, HPX, OR52E4, OR56B4, MIR4490, OR56A3, OR56A5, LINC01085, TRIM64, BOD1L1, TBC1D14, SNORD109A,
SNORD109B, ZBTB5, TOMM5, FAM76B, CEP57, TACC3, TMEM129, SLBP, FAM53A, DHX15, MIR4274, TBC1D19, TRMT10B, EXOSC3, TMEM135, ASPNAT, NICOL1, TMEM215, RAB38, TRIM77, CCKAR, BST1, FBXL5, DCAF16, QDPR,
SLC36A4, CRIPAK, MED17, VSTM5, CRMP1, TBC1D5, ATP5ME, SLC49A3, MYL5, TMED11P, RNF212, HEPHL1, IZUMO1R, LOC100129917, ASAH2, LOC100130872, SPON2, STIM2, PIWIL4, OR52L1, HS3ST1, MIR572, POLR1E, TAF1L, LGI2,
JRKL, MIR1260B, CCDC82, SLC75A1, SH3BP2, FBXO10, MTNR1B, ARCN1, MIR943, PCGF3, ADGRA3, ERBB2, LIMCH1, KCNIP4-IT1, ZNF141, NCAPG, DNHD1, PPFIBP2, SNORA8, SNORA1, SNORD6, SNORD5, MIR1304, SNORA18, TAF1D,
SNORA40, SCARNA9, SNORA32, SNORA25, CCDC83, CWC15, KDM4D, SRSF8, KDM4E, MIR4492, UPK2, PANX1, ANKRD49, MRE11, GPR83, ZNF876P, DDX6, C11orf97, WDFY3-AS2, CLNK, NOP14-AS1, NOP14, TTC36, TMEM25, TMEM41B,
MSX1, NELFA, SCARNA22, MXD4, HAUS3, MIR4800, RPL23AP64, LINC01587, FOXR1, LETM1, VPS11, C2CD2L, H2AX, DPAGT1, HMBS, HYOU1, SLC37A4, RPS25, TRAPPC4, MIR3656, CENATAC, PCDH7, OLFML1, ABCA11P, ZNF732,
FAM184B, UVSSA, TRIM49C, MAEA, BKGD, CEP295, PDE6B, CTBP1-DT, HGFAC, HTT-AS, ZNF721, GBA3, TREH, PHLDB1, BCL9L, CXCR5, CCDC149, LRPAP1, ADD1, MPZL2, ATP5MG, CD3E, CD3D, LOC100131626, CD3G,
UBE4A, ANKRD20A4P, IFT46, POLN, FGFR3, CYTL1, RGS12, TYR, TNIP2, NHERF4, NLRX1, ABCG4, HINFP, DENND2B, PACRGL, SYT9, ZNF215, GRK4, UBTFL1, PPARGC1A, AMOTL1, PIGG, DOK7, ETV1, FAT3,
JRKL-AS1, MTMR2, FRMPD1, MPZL3, SCN4B, SETMAR, SLC25A51, DEUP1, FAM193A, DRC12, FUT4, NSD2, FAM95C, FGFRL1, IDUA, SLC26A1, NOX4, IL10RA, SESN3, TOPORS, TZMP1, NDUFB6, ZCCHC7, PSAPL1, SCN2B,
ALDH1B1, IGFBPL1, MIR100, MIRLET7A2, DCAF10, RNF4, FAM201A, FXYD6, RNF26, C1QTNF5, MFRP, THY1, USP2-AS1, MSANTD1, GAK, USP2, JAML, SMCO4, MCAM, CFAP99, BACE1-AS, BACE1, KMT2A, CEP164

Gene list: SJSA1
